Gene set: phospholipid catabolic process (GO:0009395)
Species: Caenorhabditis elegans
Database: WormEnrichr library Coexpression Predicted GO Biological Process 2018
Set type: genes predicted for the term from their co-expression with genes already linked to it

Genes (200):
olrn-1, F43C11.7, gbb-1, egl-21, adss-1, acox-1.6, spp-1, dkf-2, acl-7, egl-10, cpz-2, asp-6, slo-2, klu-2, aagr-1, ppm-2, flp-3, kcc-2, tat-2, unc-64, Y70G10A.3, tom-1, cyp-34A9, asp-14, dyn-1,
W02B12.1, snt-5, B0303.11, clec-82, catp-7, fat-2, nlp-40, rab-3, nca-2, egl-36, K09E9.4, glna-2, ttm-2, unc-7, cdka-1, clec-7, smp-2, pde-1, hda-4, clec-71, odr-10, trp-1, cab-1, pdfr-1, aat-5,
math-38, itr-1, Y32F6A.5, unc-80, F10E7.9, gba-4, Y73B6BL.37, R08F11.1, lgc-50, unc-13, mgl-2, ctsa-1.2, cyp-37B1, lfe-2, sesn-1, Y47G6A.5, nhr-6, dop-5, ckr-2, swt-1, gpa-7, hif-1, qui-1, K07E3.4, sma-4,
pde-4, gnrr-4, srh-177, Y4C6B.2, K12H4.7, gba-1, cha-1, alh-8, camt-1, pde-6, gpa-3, pde-3, tbc-8, ubc-8, pgp-11, gtl-1, fat-4, trp-2, marc-5, ftn-1, unc-9, cyp-33C7, upb-1, fat-3, unc-103,
pck-1, cccp-1, lgc-56, smf-3, R11F4.1, prk-1, ceh-18, msi-1, nuc-1, ist-1, fshr-1, dop-2, dlk-1, vha-6, nlp-14, fat-6, clec-52, Y65B4BR.1, ace-2, kin-1, D2030.2, gcy-28, cpna-4, ptl-1, ipla-2,
glc-3, asp-12, F54C9.7, acy-4, saeg-1, F35C8.5, egl-8, tax-6, cpr-1, pcp-1, ser-4, endu-2, unc-43, F09G2.1, rimb-1, pmt-1, amt-3, cnnm-2, ubc-21, gar-1, ida-1, avr-15, Y51B9A.9, twk-7, Y51A2D.13,
cyp-34A10, pkc-1, eat-4, aex-1, abts-3, acl-12, sulp-8, zipt-2.1, ncx-4, unc-2, gcp-2.1, cyp-34A5, prdh-1, lin-18, flp-18, tpa-1, npr-28, srdh-1, F26A3.4, clip-1, unc-18, unc-31, lgmn-1, asp-5, pbo-4,
mef-2, pah-1, C31H5.6, hlh-11, ncr-1, asp-3, npr-3, trk-1, F21D12.3, sta-1, sulp-7, asm-2, fbxl-1, pept-3, sma-10, mgl-3, gar-2, faah-1, clp-4, plc-1, spp-5, Y105C5A.24, rbf-1, R07E3.1, daf-5
